Relations of Homo sapiens GPN2 in MSigDB transcription factor motif sets, through Pathway Commons

GPN2 has its expression controlled by ELK1; ETS1; ETV4; SPI1; STAT6.